# homogeneously

Organism: Homo sapiens
Source: Harmonizome dataset GeneRIF Biological Term Annotations
Set type: biological term
Association: gene-biological term associations from literature-supported statements describing functions of genes
Measurement: association by literature curation

Genes (9):
BAD, EGFR, EZR, IDH1, KRAS, NTRK2, PDX1, SPN, TP53
